Organism: Homo sapiens
Source: ChEA3 tissue library, endocrine glands
Content: genes co-expressed with the factor in samples of this tissue

Co-expressed genes (300):
ULK4P2, HAPSTR1, CASP8AP2, RP11-213G2.1, RP11-15H20.8, ZBTB32, RP11-146B14.1, RP11-15B24.3, ACOT6, PPP1R2, CD99P1, CDR1, ULK4P3, BMS1P4, TUBA3C, PRIM2, RP11-508N22.9, CATSPERZ, RPSAP41, MRPL35P3, CTD-2547E10.6, RP11-794P6.2, ADAM20P1, MMP12, RP11-262H14.11,
PPP1R2B, STRIP1, RP11-403I13.4, C16orf82, ULK4P1, AC098826.5, RP11-249L12.1, RNY4P13, CXorf51B, DDN, ADAM7, OR2C3, CCDC179, RP11-402G3.3, ANKRD62P1, BP-2171C21.2, AC092835.2, TEX12, NBPF5P, BMS1P3, RP11-495P10.10, PDPK2P, RP11-84A14.6, RP5-905H7.10, RP5-937E21.8,
RP11-295P9.13, TRBV27, AC096579.13, SLC25A24P1, CH17-472G23.1, CALML3, RNF2P1, RP11-382B18.5, MCHR2, ENPP7P1, UGT2B17, ST7, HSFY2, IFITM4P, RP11-104H15.12, RP11-322N21.2, AC005779.2, BMS1P21, ZNF705EP, DEFB109A, RP11-303G3.6, RP11-611O2.3, RP1-172N19.1, XXBAC-BPG32J3.20, XX-FW81066F1.2,
DEFB109D, RP11-343C2.7, ENPP7P4, SAA2-SAA4, CMTM2, DEFB109B, ZNF705A, TUBA3D, RP3-465N24.5, RP11-402G3.5, TP53TG3, RP11-23J9.6, TEX21P, HCG27, H3-4, DCAF8L2, IFNG, SPOPL, FAM236A, CAPN3, CTD-2285G11.1, RP11-369J21.13, BMS1P7, CTD-2313N18.7, KIZ,
RP11-55J15.2, TRGV2, GUCY2C, MIPEPP3, SYNM, PPP1R2P1, RP11-23J9.7, LDC1P, CCDC150P1, INHCAP, SEC22B, ALG1L2, PARGP1, PRSS51, TSSK1B, ADAM5, TRGV3, PARP4P3, RNASE4, SCAMP1, TDH, LA16C-306E5.2, RP11-96L14.8, COCH, RP11-141C7.2,
RNASE11, PPP1R2P2, PFN1P6, RP11-903H12.5, RP11-1223D19.2, RPS21P4, PGBD4P3, CYP4F25P, ZCCHC18, RPL23AP1, ENPP7P3, IGHE, SPINK7, CLDN34, RP11-73B2.6, SMURF2P1, ADRB3, GS1-259H13.13, OR10R2, CSPG4P11, AC023908.1, BP-2189O9.2, VPS11, PRB3, AC010547.9,
OFD1P6Y, RP11-368M16.7, RP11-236F9.2, RBBP4P2, AC009120.3, ALX3, RP11-204M4.2, CSPG4P10, RP11-885B4.2, MICE, CTD-2666L21.1, RP11-322E11.6, RP11-645C24.4, RP11-551L14.8, IDI2, TRPC5OS, C1QTNF9, GREP1, MT1X, RPL23AP51, RP11-266K4.1, RP11-504P24.3, LY6L, CST13P, RP11-403F21.4,
YTHDF3, OR6E1P, KIAA0040, CCPG1, ATE1OSP, CDIPTOSP, CLEC12B, RP11-206L10.8, RP11-407P15.1, AL450992.6, ANTXRL, PFN1P4, ANKRD18DP, AF011889.5, CFAP47, AC007875.2, OR10R3P, PDXDC2P, RP11-451G4.2, RP11-15B24.5, TSSK2, STAC3, ZNF518A, CXorf49, CXorf49B,
AC090958.5, ACSM5P1, ZNF512, MAFA, ANTXRLP1, RP11-123K3.4, RP11-141C7.5, RP11-453E17.3, RP11-613H2.1, TAOK1, H3P4, CFAP99, CTD-2134P3.2, IL21, PIK3R6, PDZK1P1, MGAM2, MED28P7, CALHM6, REP15, PRM2, MAL2, RP11-104G3.2, PFN1P3, ATXN3L,
UCHL3, SPEM1, CSPG4P5, KLRA1P, FAM91A1, CSNK1G1, CREB1, NBPF4, RP11-248C1.3, RPSAP65, RP11-145E5.5, ADGRG3, RP11-119D9.4, XX-CR54.1, FXYD6-FXYD2, LILRA3, RP11-392E22.5, RP11-27I1.4, RP11-746M1.2, RP11-702H23.2, DPYS, TTC4P1, MBL1P, CR848007.2, ADIPOQ,
RP11-506K19.1, CH17-478G19.2, KCNJ10, PLGLB2, RP11-106M3.2, RP11-131M6.1, TPTE, AC007272.3, TMEM202, RP11-403P17.5, PTCHD3P1, LMAN1L, MT1DP, RP11-605P22.1, AC027682.1, RBMY1A1, RP11-77K12.5, AC131097.4, SSPN, DNAJB8, RP11-815J4.6, TRGV4, RP13-33H18.1, RP11-458D21.5, ADAD2,
AC213203.1, OR7E12P, XXBAC-BPG181B23.6, DEFB131A, RP11-50E11.2, RRN3P2, DES, C16orf46, AP005242.1, SUGT1, FRG2KP, RP11-157L3.6, RNASE2, VXN, C1QTNF9B, RP11-100G15.10, PLA2G15, RP11-574E24.3, SLC30A5, RP11-419C5.2, KRT89P, TTC36, MRLN, GS1-600G8.4, PARG

Transcription factor: ZNF267 (zinc finger protein 267)
